Organism: Caenorhabditis elegans
Source: Gene Ontology annotations
Aspect: biological process
Evidence codes: IGI genetic interaction; IMP mutant phenotype

Genes annotated directly (2):
- ncr-1: involved in, IMP PMID:10801441
- ncr-2: involved in, IGI with ncr-1 PMID:15509773

Further genes annotated to more specific terms (3):
chup-1, heh-1, abch-1

GO term: cholesterol transport
The directed movement of cholesterol, cholest-5-en-3-beta-ol, into, out of or within a cell, or between cells, by means of some agent such as a transporter or pore.
Identifier: GO:0030301
Parent terms: is a sterol transport
Child terms with annotated genes: intracellular cholesterol transport (1); cholesterol efflux (1); cholesterol import (1)
